GO term: protein-cysteine S-palmitoyltransferase activity
Species: Rattus norvegicus
Database: Gene Ontology annotations
Description: Catalysis of the transfer of a palmitoyl (systematic name, hexadecanoyl) group to a sulfur atom on the cysteine of a protein molecule, in the reaction hexadecanoyl-CoA + L-cysteinyl-[protein] = CoA + S-hexadecanoyl-L-cysteinyl-[protein].
Identifier: GO:0019706
Parent terms: is a palmitoyltransferase activity; is a protein-cysteine S-acyltransferase activity
Child terms with annotated genes: Ras palmitoyltransferase activity (1)
Aspect: molecular function
Evidence codes: IBA biological aspect of ancestor; IEA electronic annotation; ISO sequence orthology; ISS sequence or structural similarity

Genes annotated directly (7):
- Glul (glutamate-ammonia ligase): enables, IEA; ISS; ISO
- Ykt6 (YKT6 vesicular SNARE protein): enables, IEA; ISO; ISS PMID:9211930
- Zdhhc1 (zDHHC palmitoyltransferase 1): enables, IEA; IBA; ISO
- Zdhhc13 (zDHHC palmitoyltransferase 13): enables, IEA; IBA; ISO
- Zdhhc24 (zDHHC palmitoyltransferase 24): enables, IEA; IBA
- Zdhhc25 (zinc finger, DHHC-type containing 25): enables, IEA; IBA
- Zdhhc5 (zDHHC palmitoyltransferase 5): enables, IEA; ISS; ISO

Genes annotated directly: enables, IEA; ISS; IBA; ISO (10):
Zdhhc12 Zdhhc15 Zdhhc17 Zdhhc18 Zdhhc2 Zdhhc22 Zdhhc23 Zdhhc3 Zdhhc4 Zdhhc7

Genes annotated directly: enables, IEA (4):
- Kmt2c (lysine methyltransferase 2C)
- Zdhhc11 (zDHHC palmitoyltransferase 11)
- Zdhhc14 (zDHHC palmitoyltransferase 14)
- Zdhhc6 (zDHHC palmitoyltransferase 6)

Genes annotated directly: enables, IEA; ISO (7):
- Hhat (hedgehog acyltransferase)
- Zdhhc16 (zDHHC palmitoyltransferase 16)
- Zdhhc19 (zDHHC palmitoyltransferase 19)
- Zdhhc20 (zDHHC palmitoyltransferase 20)
- Zdhhc21 (zDHHC palmitoyltransferase 21)
- Zdhhc8 (zDHHC palmitoyltransferase 8)
- Zdhhc9 (zDHHC palmitoyltransferase 9)
